# lymph node trabeculum

Organism: Mus musculus
Source: Alliance of Genome Resources curated wild-type expression
Aspect: anatomical structure

Genes expressed here (1):
- Tnc (tenascin C): (TS28, immunohistochemistry) PMID:7687262

Identifier: EMAPA:36821
Parent terms: part of lymph node
